SELL (Homo sapiens): relations recorded in curated interaction databases

SELL interacts with CD4 (HPRD) [PMID 7539755]; CFH (BioGRID/HPRD) [PMID 10377245]; EMCN (BioGRID/HPRD) [PMID 15249540]; EZR (BioGRID/HPRD) [PMID 11706008]; GRB2 (BioGRID/HPRD) [PMID 8986819]; MSN (BioGRID/HPRD) [PMID 11706008]; MUC7 (BioGRID/HPRD) [PMID 9538010]; PODXL (BioGRID/HPRD) [PMID 9625756]; PODXL2 (BioGRID/HPRD) [PMID 12889478]; PRKCA (BIND/BioGRID) [PMID 15192100]; PRKCI (BIND) [PMID 15192100]; PRKCQ (BIND/BioGRID) [PMID 15192100]; PRKG1 (BioGRID) [PMID 15192100]; RIGI (BioGRID) [PMID 32513696]; SELE (BioGRID/HPRD) [PMID 9024699]; SELPLG (HPRD) [PMID 10725346]; SLC30A2 (IntAct/BioGRID) [PMID 32296183]; VCAN (BioGRID) [PMID 10950950].